SP4 (Sp4 transcription factor) (part 1 of 5)
Homo sapiens, GTRD 20.06

Method: at least one ChIP-seq meta-cluster of the factor in the promoter, -1000 to +100 bp from the transcription start site

Bound genes (14359):
A1BG, A1BG-AS1, A2M-AS1, AAAS, AACS, AADAT, AAGAB, AAK1, AAMDC, AAMP, AANAT, AAR2, AARS1, AARS2, AASDHPPT, AASS, AATBC, AATF, ABAT, ABCA11P, ABCA15P, ABCA17P, ABCA2, ABCA3, ABCA5,
ABCA7, ABCB10, ABCB6, ABCB8, ABCB9, ABCC10, ABCC13, ABCC4, ABCC5, ABCC8, ABCD1, ABCD3, ABCD4, ABCF1, ABCF2, ABCF3, ABCG1, ABCG4, ABHD1, ABHD11, ABHD12, ABHD13, ABHD14A, ABHD14A-ACY1, ABHD14B,
ABHD15, ABHD16A, ABHD16B, ABHD17A, ABHD17B, ABHD17C, ABHD18, ABHD2, ABHD3, ABHD4, ABHD5, ABHD8, ABI1, ABI2, ABL2, ABLIM1, ABLIM2, ABLIM3, ABR, ABRACL, ABRAXAS1, ABRAXAS2, ABT1, ABTB1, ABTB2,
ABTB3, AC000403.1, AC001226.1, AC002310.2, AC002310.4, AC002401.1, AC002456.1, AC003102.1, AC004156.1, AC004233.2, AC004263.1, AC004771.3, AC004771.4, AC004803.1, AC004825.2, AC004839.2, AC004854.2, AC004895.1, AC004908.2, AC005224.1, AC005225.2, AC005229.4, AC005256.1, AC005288.1, AC005332.1,
AC005332.4, AC005342.1, AC005486.1, AC005523.1, AC005597.1, AC005606.2, AC005625.1, AC005696.1, AC005759.1, AC005786.2, AC005837.4, AC005841.1, AC005920.1, AC006026.3, AC006058.3, AC006116.9, AC006238.1, AC006299.1, AC006449.1, AC006449.2, AC006483.2, AC006504.7, AC007029.1, AC007375.3, AC007383.3,
AC007405.2, AC007637.1, AC007663.3, AC007834.1, AC007881.3, AC007950.2, AC007991.3, AC008115.1, AC008406.3, AC008443.4, AC008543.5, AC008572.1, AC008608.2, AC008622.2, AC008686.1, AC008734.2, AC008735.2, AC008736.2, AC008738.1, AC008738.5, AC008750.5, AC008763.1, AC008764.6, AC008808.2, AC008897.2,
AC009097.2, AC009097.4, AC009126.1, AC009127.1, AC009133.2, AC009133.4, AC009336.1, AC009403.2, AC009560.1, AC009570.1, AC009812.1, AC009961.1, AC010198.1, AC010223.1, AC010271.2, AC010319.3, AC010319.5, AC010327.5, AC010335.1, AC010336.1, AC010336.3, AC010487.3, AC010504.1, AC010654.1, AC010735.2,
AC010761.2, AC010761.6, AC010883.1, AC010913.1, AC010997.3, AC010997.5, AC011374.1, AC011445.1, AC011445.2, AC011450.1, AC011462.2, AC011466.1, AC011468.5, AC011474.2, AC011479.3, AC011481.1, AC011495.3, AC011498.1, AC012150.1, AC012313.7, AC012313.9, AC012368.1, AC012485.1, AC012508.2, AC012615.1,
AC012615.5, AC013356.2, AC013394.1, AC013565.3, AC015795.1, AC015813.4, AC015849.2, AC015871.4, AC015912.3, AC016027.1, AC016257.1, AC016738.1, AC016773.1, AC016876.3, AC017083.1, AC018358.1, AC018552.3, AC018553.2, AC018653.1, AC018653.3, AC018730.1, AC018761.2, AC018926.2, AC019131.1, AC019257.2,
AC020558.1, AC020659.2, AC020765.2, AC020910.5, AC020922.4, AC020978.4, AC021016.3, AC021188.1, AC021242.3, AC021491.1, AC021549.1, AC022001.3, AC022007.1, AC022098.2, AC022098.4, AC022113.1, AC022146.2, AC022154.1, AC022182.1, AC022509.3, AC022613.2, AC022784.3, AC022916.1, AC023509.3, AC023790.2,
AC024267.6, AC024575.1, AC025262.1, AC025287.2, AC025580.3, AC026191.1, AC026202.2, AC026458.2, AC026471.1, AC026691.1, AC026803.2, AC027307.1, AC027644.3, AC027682.3, AC027682.6, AC027801.1, AC034102.3, AC034102.6, AC044849.1, AC051619.6, AC053503.5, AC061975.4, AC064801.1, AC064836.3, AC067750.1,
AC067930.1, AC068025.1, AC068205.1, AC068205.2, AC068389.2, AC068418.1, AC068473.5, AC068580.1, AC068724.1, AC068790.6, AC068831.6, AC069148.1, AC069185.1, AC069213.1, AC073046.1, AC073263.2, AC073314.1, AC073389.1, AC073508.3, AC073842.2, AC073957.1, AC073957.2, AC074032.1, AC074050.2, AC074212.1,
AC078846.1, AC078852.2, AC079174.1, AC079305.1, AC079305.3, AC079313.2, AC079336.1, AC079447.1, AC079834.2, AC080013.5, AC083843.2, AC083880.1, AC084018.1, AC084018.2, AC084125.1, AC084809.1, AC087239.1, AC087276.2, AC087289.2, AC087289.5, AC087388.1, AC087392.5, AC087623.2, AC090115.1, AC090360.1,
AC090527.3, AC090607.5, AC090791.1, AC090826.2, AC090844.2, AC091045.1, AC091133.3, AC091212.1, AC091271.1, AC091564.3, AC091965.1, AC092117.1, AC092143.2, AC092171.4, AC092634.4, AC092720.1, AC092807.3, AC092944.1, AC093503.1, AC093512.1, AC093702.1, AC093904.1, AC096536.2, AC096649.1, AC097639.1,
AC098850.2, AC098934.4, AC099343.2, AC099508.1, AC100778.3, AC100791.2, AC100793.2, AC100835.1, AC103591.3, AC103724.3, AC103952.1, AC104123.1, AC104187.1, AC104564.2, AC104564.3, AC104564.4, AC104985.2, AC105137.2, AC105935.1, AC106028.2, AC106820.4, AC107373.2, AC108002.1, AC108134.2, AC108134.3,
AC108142.1, AC110285.5, AC110285.6, AC110769.2, AC112236.2, AC113398.2, AC114271.1, AC114803.1, AC114956.1, AC114956.3, AC116021.1, AC116036.2, AC116351.2, AC117394.2, AC118553.1, AC118755.2, AC120024.1, AC120498.6, AC121338.2, AC121761.2, AC121764.1, AC124067.1, AC124067.2, AC124944.1, AC125494.1,
AC126696.1, AC126763.1, AC126773.6, AC127002.2, AC127496.5, AC128687.2, AC130343.2, AC130456.1, AC131212.1, AC131235.3, AC132872.1, AC132938.1, AC133550.3, AC133552.5, AC134043.2, AC134682.1, AC134772.1, AC135048.3, AC135050.5, AC135178.4, AC137579.1, AC137590.2, AC137630.3, AC137834.2, AC138207.4,
AC138393.3, AC138466.1, AC138932.2, AC139149.1, AC139493.2, AC142472.1, AC144831.1, AC145124.1, AC145285.3, AC145285.6, AC147067.1, AC211433.2, AC211476.2, AC233280.1, AC233992.1, AC233992.3, AC242426.2, AC242426.3, AC243547.2, AC243571.2, AC243585.2, AC243960.1, AC244453.2, AC245014.3, AC245052.1,
AC245140.2, AC246785.3, AC254629.1, ACAA1, ACAA2, ACACA, ACAD8, ACAD9, ACADM, ACADS, ACADSB, ACADVL, ACAN, ACAP1, ACAP2, ACAP3, ACAT1, ACAT2, ACBD3, ACBD4, ACBD5, ACBD7, ACCS, ACD, ACE,
ACER2, ACER3, ACHE, ACIN1, ACKR2, ACLY, ACO1, ACO2, ACOT11, ACOT13, ACOT7, ACOT8, ACOT9, ACOX1, ACOX2, ACOX3, ACOXL, ACP1, ACP2, ACP3, ACP6, ACRBP, ACSBG2, ACSF2, ACSF3,
ACSL1, ACSL3, ACSL4, ACSS1, ACSS2, ACSS3, ACTB, ACTG1, ACTG1P25, ACTL6A, ACTL6B, ACTMAP, ACTN1, ACTN1-DT, ACTN2, ACTN3, ACTN4, ACTR10, ACTR1B, ACTR2, ACTR3, ACTR5, ACTR6, ACTR8, ACVR1,
ACVR1B, ACVR1C, ACVR2B, ACVR2B-AS1, ACVRL1, ACY1, ACYP1, ACYP2, AD000671.3, ADAD2, ADAM10, ADAM11, ADAM15, ADAM17, ADAM19, ADAM22, ADAM29, ADAM9, ADAMTS1, ADAMTS10, ADAMTS12, ADAMTS15, ADAMTS16, ADAMTS16-DT, ADAMTS17,
ADAMTS18, ADAMTS2, ADAMTS20, ADAMTS3, ADAMTS7, ADAMTS9, ADAMTSL3, ADAMTSL5, ADAP1, ADAP2, ADAR, ADAT2, ADAT3, ADCK2, ADCK5, ADCY2, ADCY3, ADCY6, ADCY6-DT, ADCY7, ADCY9, ADCYAP1, ADCYAP1R1, ADD1, ADD2,
ADD3, ADD3-AS1, ADGRA1, ADGRA2, ADGRB1, ADGRB2, ADGRE3, ADGRF3, ADGRG1, ADGRG6, ADGRL1, ADGRL1-AS1, ADGRL2, ADGRV1, ADHFE1, ADI1, ADIPOR1, ADIPOR2, ADISSP, ADK, ADM, ADM2, ADM5, ADNP, ADNP-AS1,
ADNP2, ADORA1, ADORA2A, ADPGK, ADPGK-AS1, ADPRHL1, ADPRM, ADPRS, ADRA1A, ADRA1B, ADRA1D, ADRA2A, ADRA2B, ADRB1, ADRM1, ADSL, ADSS1, ADSS2, AEBP2, AEN, AF106564.1, AF111167.1, AF111169.1, AF111169.2, AF129075.2,
AF129408.1, AFAP1, AFAP1L2, AFDN, AFF1, AFF4, AFF4-DT, AFG1L, AFG2A, AFG3L2, AFMID, AFTPH, AGA, AGAP1, AGAP2, AGAP2-AS1, AGAP3, AGFG1, AGFG2, AGGF1, AGK, AGK-DT, AGL, AGO1, AGO2,
AGO3, AGPAT1, AGPAT2, AGPAT3, AGPAT4, AGPAT5, AGRN, AGTPBP1, AGTR1, AGXT, AHCTF1, AHCY, AHCYL1, AHCYL2, AHDC1, AHI1, AHI1-DT, AHNAK, AHNAK2, AHR, AHSA1, AHSA2P, AIDA, AIF1L, AIFM1,
AIFM2, AIFM3, AIG1, AIMP1, AIMP2, AIP, AIRIM, AJ003147.2, AJUBA, AK1, AK2, AK3, AK4, AK5, AK6, AK7, AK8, AK9, AKAP1, AKAP1-DT, AKAP10, AKAP12, AKAP13, AKAP17A, AKAP19,
AKAP2, AKAP8, AKAP8L, AKAP9, AKIP1, AKIRIN1, AKIRIN2, AKNA, AKR1A1, AKR1B1, AKR1D1, AKR7A2, AKT1, AKT1S1, AKT2, AKT3, AKTIP, AL008635.1, AL020996.1, AL020997.2, AL021878.2, AL022157.1, AL022313.2, AL022328.1, AL023803.3,
AL023806.1, AL031432.3, AL031665.2, AL031848.2, AL033528.2, AL034428.1, AL034548.1, AL035420.3, AL035427.1, AL035691.1, AL035701.1, AL049597.2, AL049796.1, AL050403.2, AL080276.2, AL109614.1, AL109811.4, AL109945.1, AL109976.1, AL117332.1, AL118522.1, AL118558.3, AL121672.3, AL121761.1, AL132857.1,
AL133481.1, AL135905.1, AL136131.3, AL136172.1, AL136301.1, AL136309.4, AL136361.1, AL136982.7, AL137009.1, AL137060.3, AL137856.1, AL138762.1, AL138767.1, AL138831.1, AL138831.2, AL138895.1, AL138966.2, AL138995.1, AL139035.1, AL139246.1, AL139246.5, AL139286.2, AL139288.1, AL139384.2, AL139412.1,
AL139424.1, AL157400.5, AL157813.1, AL157888.1, AL157904.1, AL158151.3, AL158152.2, AL158211.3, AL158835.2, AL160006.1, AL160271.2, AL160313.1, AL161756.1, AL161772.1, AL161785.3, AL161937.1, AL162171.1, AL162231.2, AL162258.2, AL162311.3, AL162591.2, AL162713.1, AL163974.1, AL353708.1, AL353708.3,
AL353771.1, AL353801.3, AL353803.4, AL354892.1, AL355001.2, AL355482.1, AL355490.2, AL356441.1, AL356488.2, AL356652.1, AL356859.1, AL357033.3, AL357140.2, AL357314.1, AL358472.4, AL358473.1, AL358790.1, AL359182.1, AL359258.2, AL359397.1, AL359710.1, AL359711.2, AL359878.1, AL359915.1, AL360012.1,
AL365295.1, AL365436.2, AL390294.1, AL391069.3, AL391262.1, AL391834.2, AL392046.1, AL392089.1, AL442128.2, AL445248.1, AL449266.1, AL449423.1, AL450344.3, AL450992.1, AL451069.2, AL451085.1, AL512598.1, AL512604.3, AL512625.2, AL513211.1, AL513320.1, AL583722.2, AL589843.1, AL590666.3, AL590705.1,
AL590714.1, AL591684.1, AL591845.1, AL592071.1, AL592431.1, AL592494.2, AL596087.3, AL596094.1, AL596244.1, AL606970.1, AL627171.1, AL645608.2, AL645608.7, AL645608.8, AL645924.1, AL645939.4, AL645941.1, AL662844.4, AL662884.1, AL663074.1, AL691403.2, AL691432.2, AL731577.2, ALAD, ALAS1,
ALCAM, ALDH16A1, ALDH18A1, ALDH1A2, ALDH1A3, ALDH1B1, ALDH1L1, ALDH1L2, ALDH2, ALDH3A1, ALDH3A2, ALDH3B1, ALDH4A1, ALDH7A1, ALDH9A1, ALDOA, ALDOC, ALG1, ALG10, ALG10B, ALG11, ALG12, ALG13, ALG14, ALG1L9P,
ALG2, ALG3, ALG5, ALG6, ALG8, ALG9, ALK, ALKAL1, ALKAL2, ALKBH2, ALKBH3, ALKBH5, ALKBH6, ALKBH7, ALOX12B, ALOX15, ALOX5, ALS2, ALS2CL, ALX1, ALYREF, AMACR, AMD1, AMDHD1, AMDHD2,
AMER1, AMFR, AMIGO2, AMIGO3, AMMECR1L, AMN, AMN1, AMN1-AS1, AMOT, AMOTL1, AMOTL2, AMPD2, AMPD3, AMPH, AMZ2, AMZ2P1, ANAPC11, ANAPC16, ANAPC2, ANAPC4, ANAPC5, ANAPC7, ANG, ANGEL1, ANGEL2,
ANGPTL2, ANGPTL6, ANK1, ANK2, ANK3, ANKEF1, ANKFY1, ANKH, ANKHD1, ANKHD1-DT, ANKHD1-EIF4EBP3, ANKIB1, ANKLE2, ANKMY1, ANKMY2, ANKRA2, ANKRD10, ANKRD11, ANKRD11-AS2, ANKRD12, ANKRD13A, ANKRD13B, ANKRD13D, ANKRD16, ANKRD2,
ANKRD20A8P, ANKRD23, ANKRD24, ANKRD26, ANKRD27, ANKRD28, ANKRD31, ANKRD33, ANKRD33B, ANKRD34A, ANKRD34B, ANKRD34C-AS1, ANKRD35, ANKRD36, ANKRD36B, ANKRD37, ANKRD39, ANKRD40, ANKRD44, ANKRD46, ANKRD49, ANKRD50, ANKRD52, ANKRD53, ANKRD54,
ANKRD6, ANKRD60, ANKRD65, ANKRD9, ANKS1A, ANKS1B, ANKS3, ANKS6, ANKZF1, ANLN, ANO10, ANO7, ANO8, ANO9, ANOS1, ANP32A, ANP32B, ANP32E, ANPEP, ANTKMT, ANTXR2, ANXA11, ANXA2, ANXA2R, ANXA4,
ANXA6, ANXA7, ANXA9, AOPEP, AP000347.2, AP000350.5, AP000640.1, AP000692.2, AP000721.2, AP000769.2, AP000781.1, AP000894.3, AP000894.4, AP000911.1, AP001062.2, AP001107.2, AP001107.3, AP001107.5, AP001160.2, AP001160.3, AP001178.1, AP001267.1, AP001267.2, AP001363.2, AP001412.1,
AP001437.1, AP001453.1, AP001626.1, AP002770.1, AP003068.1, AP003119.3, AP003174.1, AP003396.3, AP003419.2, AP003419.3, AP004609.3, AP005329.3, AP005432.2, AP006287.2, AP006621.1, AP006623.1, AP1AR, AP1B1, AP1G1, AP1G2, AP1M1, AP1S1, AP1S2, AP1S3, AP2A1,
AP2A2, AP2B1, AP2M1, AP2S1, AP3B1, AP3B2, AP3D1, AP3M1, AP3M2, AP3S1, AP3S2, AP4B1, AP4E1, AP4M1, AP4S1, AP5B1, AP5M1, AP5S1, AP5Z1, APAF1, APBB1, APBB2, APBB3, APC, APC2,
APCDD1, APEH, APEX1, APH1A, APH1B, API5, APIP, APLF, APLP1, APLP2, APMAP, APOBEC3B, APOBEC3C, APOBEC3D, APOBEC3G, APOBEC3H, APOC1, APOE, APOLD1, APOM, APOO, APOOL, APP, APP-DT, APPBP2,
APPL1, APPL2, APRT, APTR, APTX, AQP1, AQP3, AQP4, AQP6, AQP7, AQR, AR, ARAF, ARAP1, ARAP2, ARAP2-AS1, ARAP3, ARB2A, ARC, AREG, ARF1, ARF3, ARF4, ARF5, ARFGAP1,
ARFGAP2, ARFGAP3, ARFGEF1-DT, ARFGEF2, ARFIP1, ARFRP1, ARG2, ARHGAP1, ARHGAP10, ARHGAP11B-DT, ARHGAP12, ARHGAP17, ARHGAP18, ARHGAP19, ARHGAP19-SLIT1, ARHGAP21, ARHGAP23, ARHGAP24, ARHGAP26, ARHGAP27, ARHGAP28, ARHGAP29, ARHGAP29-AS1, ARHGAP31, ARHGAP31-AS1,
ARHGAP32, ARHGAP33, ARHGAP4, ARHGAP40, ARHGAP42, ARHGAP45, ARHGAP5, ARHGAP8, ARHGDIA, ARHGDIG, ARHGEF1, ARHGEF10, ARHGEF11, ARHGEF12, ARHGEF16, ARHGEF17, ARHGEF17-AS1, ARHGEF18, ARHGEF19, ARHGEF2, ARHGEF2-AS2, ARHGEF25, ARHGEF26, ARHGEF26-AS1, ARHGEF28,
ARHGEF3, ARHGEF37, ARHGEF39, ARHGEF4, ARHGEF4-AS1, ARHGEF40, ARHGEF7, ARID1A, ARID1B, ARID2, ARID3A, ARID3B, ARID4A, ARID4B, ARID5A, ARIH1, ARIH2OS, ARK2N, ARL1, ARL10, ARL13B, ARL14EP, ARL15, ARL16, ARL17B,
ARL2, ARL2-SNX15, ARL2BP, ARL3, ARL4A, ARL4C, ARL4D, ARL5A, ARL5B, ARL6IP1, ARL6IP6, ARL8A, ARL8B, ARMC10, ARMC2, ARMC5, ARMC6, ARMCX2, ARMCX4, ARMCX5, ARMCX5-GPRASP2, ARMH1, ARMH3, ARMH4, ARNT,
ARNT2, ARNT2-DT, ARPC1B, ARPC3, ARPC4, ARPC4-TTLL3, ARPC5L, ARPIN, ARPIN-AP3S2, ARRB1, ARRB2, ARRDC1, ARRDC1-AS1, ARRDC2, ARRDC3, ARRDC4, ARSA, ARSG, ARSI, ARSK, ART5, ARTN, ARV1, ARVCF, ASAH1,
ASAP1, ASAP2, ASAP3, ASB1, ASB16-AS1, ASB6, ASB7, ASCC1, ASCC2, ASCC3, ASCL5, ASF1A, ASF1B, ASGR1, ASH1L, ASH2L, ASIC3, ASL, ASNS, ASNSD1, ASPH, ASPHD1, ASPNAT, ASPSCR1, ASS1,
ASTN2, ASXL1, ASXL2, ASXL3, ATAD2, ATAD2B, ATAD3A, ATAD3B, ATAD5, ATAT1, ATCAY, ATF1, ATF2, ATF3, ATF4, ATF5, ATF6B, ATF7, ATF7-NPFF, ATF7IP, ATF7IP2, ATG10, ATG12, ATG13, ATG14,
ATG16L1, ATG16L2, ATG2A, ATG2B, ATG3, ATG4A, ATG4C, ATG4D, ATG5, ATG7, ATG9A, ATG9B, ATIC, ATL1, ATL2, ATL3, ATM, ATN1, ATOH8, ATOSA, ATOSB, ATOX1, ATP10D, ATP11A, ATP11B,
ATP11C, ATP12A, ATP13A1, ATP13A2, ATP13A3, ATP13A4, ATP1A1, ATP1A2, ATP1A3, ATP1B1, ATP1B2, ATP23, ATP2A1, ATP2A1-AS1, ATP2A2, ATP2A3, ATP2B1, ATP2B1-AS1, ATP2B2, ATP2B4, ATP2C1, ATP4A, ATP5F1A, ATP5F1B, ATP5F1C,
ATP5F1D, ATP5F1E, ATP5IF1, ATP5MC2, ATP5MC3, ATP5ME, ATP5MF, ATP5MF-PTCD1, ATP5MG, ATP5MJ, ATP5MK, ATP5PD, ATP5PF, ATP5PO, ATP6AP1, ATP6AP1-DT, ATP6AP2, ATP6V0A1, ATP6V0A2, ATP6V0B, ATP6V0C, ATP6V0CP3, ATP6V0D1, ATP6V0D1-DT, ATP6V0D2,
ATP6V0E1, ATP6V0E2, ATP6V0E2-AS1, ATP6V1A, ATP6V1B1-AS1, ATP6V1B2, ATP6V1C1, ATP6V1C2, ATP6V1D, ATP6V1E1, ATP6V1E2, ATP6V1G1, ATP6V1G2, ATP6V1G2-DDX39B, ATP6V1H, ATP7B, ATP8A1, ATP8A2, ATP8B1, ATP8B1-AS1, ATP8B2, ATP8B3, ATP8B5P, ATP9B, ATPAF1,
ATPAF2, ATR, ATRAID, ATRN, ATRNL1, ATXN1, ATXN10, ATXN1L, ATXN2, ATXN2-AS, ATXN2L, ATXN3, ATXN7, ATXN7L1, ATXN7L2, ATXN7L3, ATXN7L3-AS1, ATXN7L3B, AUH, AUNIP, AUP1, AURKAIP1, AURKB, AUTS2, AVL9,
AVPI1, AVPR2, AXDND1, AXIN1, AXIN2, AXL, AZIN1, AZIN2, B3GALNT2, B3GALT4, B3GALT6, B3GALT9, B3GAT1, B3GAT2, B3GAT3, B3GNT2, B3GNT3, B3GNT4, B3GNT5, B3GNT7, B3GNT8, B4GALNT1, B4GALNT3, B4GALNT4, B4GALT1,
B4GALT1-AS1, B4GALT2, B4GALT3, B4GALT4, B4GALT5, B4GALT7, B4GAT1, B4GAT1-DT, B9D1, B9D2, BAALC, BABAM2, BACC1, BACE1, BACE2, BACH2, BAD, BAG1, BAG2, BAG3, BAG5, BAG6, BAHCC1, BAHD1, BAIAP2,
BAIAP2-DT, BAIAP2L1, BAIAP2L2, BAIAP3, BAK1, BAMBI, BANF1, BANP, BAP1, BARD1, BARX1, BARX1-DT, BASP1, BASP1-AS1, BATF2, BAX, BAZ1A, BAZ1A-AS1, BAZ1B, BAZ2A, BAZ2B, BBC3, BBIP1, BBLN, BBS1,
BBS10, BBS12, BBS4, BBS7, BBS7-DT, BBS9, BBX, BCAM, BCAN, BCAN-AS2, BCAP29, BCAP31, BCAR1, BCAR3, BCAS2, BCAS3, BCAS4, BCAT2, BCDIN3D-AS1, BCKDHA, BCKDHB, BCKDK, BCL10, BCL11A, BCL2,
BCL2L1, BCL2L11, BCL2L12, BCL2L13, BCL2L2, BCL2L2-PABPN1, BCL3, BCL6B, BCL7B, BCL7C, BCL9, BCL9L, BCLAF1, BCOR, BCORL1, BCR, BCRP8, BDH2, BDKRB2, BEAN1, BEAN1-AS1, BECN1, BEGAIN, BEND3, BEND5,
BEND6, BEND7, BEST2, BET1, BET1L, BEX2, BEX4, BFAR, BFSP1, BHLHA15, BHLHE23, BHLHE40, BHLHE40-AS1, BHLHE41, BICD1, BICD2, BICDL1, BICRA, BICRA-AS2, BICRAL, BID, BIK, BIN1, BIN3, BIRC5,
BIRC6, BIVM, BKGD, BLCAP, BLMH, BLOC1S1, BLOC1S2, BLOC1S3, BLOC1S4, BLOC1S6, BLTP1, BLTP2, BLTP3B, BLTP3B-DT, BLVRA, BLVRB, BLZF1, BMAL1, BMAL2, BMF, BMI1, BMP1, BMP2K, BMP2K-DT, BMP4,
BMP6, BMP7, BMP8A, BMPER, BMPR1A, BMPR2, BMS1, BMS1P4, BMS1P4-AGAP5, BNC1, BNIP1, BNIP2, BNIP3, BNIP3L, BNIPL, BOC, BOD1, BOD1L1, BOLA1, BOP1, BORA, BORCS5, BORCS7, BORCS8, BPGM,
BPHL, BPNT1, BPNT2, BPTF, BRAF, BRAT1, BRCA1, BRCA2, BRCC3, BRD10, BRD2, BRD3OS, BRD9, BRF1, BRF2, BRI3, BRI3BP, BRINP2, BRIP1, BRIX1, BRME1, BRMS1L, BROX, BRPF1, BRPF3,
BRSK1, BRSK2, BRWD1, BRWD3, BSCL2, BSDC1, BSG, BSPRY, BSX, BTAF1, BTBD1, BTBD10, BTBD19, BTBD2, BTBD6, BTBD7, BTBD9, BTD, BTF3L4, BTG2, BTG2-DT, BTG3, BTK, BTNL12P, BTNL9,
BTRC, BUB1, BUB1B, BUB3, BUD13, BUD13-DT, BUD23, BUD31, BX284668.6, BX323046.1, BYSL, BZW1, BZW1-AS1, BZW2, C10orf143, C10orf53, C10orf67, C10orf67-AS1, C10orf88, C10orf95-AS1, C11orf21, C11orf24, C11orf58, C11orf68, C11orf71,
C11orf91, C11orf98, C12orf43, C12orf57, C12orf60, C12orf75, C12orf76, C14orf119, C14orf132, C14orf39, C14orf93, C15orf40, C15orf61, C15orf62, C16orf46, C16orf86, C16orf89, C17orf100, C17orf113, C17orf114, C17orf67, C17orf75, C18orf32, C18orf54, C19orf12,
C19orf25, C19orf33, C19orf38, C19orf44, C19orf47, C19orf48P, C19orf53, C19orf81, C1D, C1GALT1, C1GALT1C1, C1GALT1C1L, C1orf122, C1orf159, C1orf174, C1orf198, C1orf21, C1orf21-DT, C1orf216, C1orf220, C1orf35, C1orf50, C1orf52, C1orf54, C1orf74,
C1QL1, C1QL1P1, C1QL4, C1QTNF1, C1QTNF12, C1QTNF6, C1QTNF8, C2, C20orf204, C20orf96, C21orf58, C21orf91, C22orf39, C22orf46P, C2CD2, C2CD2L, C2CD3, C2CD4C, C2CD5, C2orf15, C2orf42, C2orf68, C2orf69, C2orf72, C2orf76,
C2orf92, C3, C3orf38, C3orf52, C3orf80, C4orf33, C4orf36, C4orf46, C5AR1, C5orf15, C5orf22, C5orf24, C5orf34, C6orf118, C6orf120, C6orf132, C6orf136, C6orf141, C6orf47, C6orf52, C6orf58, C6orf62, C6orf89, C7orf25, C8G,
C8orf33, C8orf34, C8orf34-AS1, C8orf44, C8orf48, C8orf58, C8orf76, C8orf82, C9, C9orf163, C9orf43, C9orf72, C9orf78, C9orf85, CA11, CA12, CA13, CA2, CA5B, CA5BP1, CA8, CAB39, CAB39L, CABIN1, CABLES1,
CABLES2, CABP1, CABP1-DT, CABYR, CACFD1, CACHD1, CACNA1G, CACNA1G-AS1, CACNA1H, CACNA2D1, CACNA2D3, CACNA2D4, CACNB1, CACNB2, CACNB3, CACNB4, CACNG4, CACNG5, CACNG6, CACNG8, CACTIN, CACTIN-AS1, CACUL1, CACYBP, CADM1,
CADM4, CADPS2, CALB1, CALCOCO1, CALCOCO2, CALCR, CALD1, CALHM1, CALHM3, CALM1, CALM2, CALM3, CALR, CALR3, CALU, CALY, CAMK1, CAMK1D, CAMK2B, CAMK2D, CAMK2G, CAMK2N1, CAMK2N2, CAMK4, CAMKK1,
CAMKK2, CAMKV, CAMLG, CAMSAP1, CAMSAP2, CAMSAP3, CAMTA1, CAMTA2, CAND1, CAND2, CANT1, CANX, CAP1, CAP1P2, CAP2, CAPG, CAPN1, CAPN1-AS1, CAPN10, CAPN10-DT, CAPN11, CAPN12, CAPN14, CAPN15, CAPN5,
CAPN7, CAPNS1, CAPRIN1, CAPRIN2, CAPS2, CAPZB, CARD10, CARD19, CARD8, CARD8-AS1, CARD9, CARHSP1, CARHSP1-DT, CARM1, CARMIL1, CARMIL2, CARMIL3, CARNMT1, CARNS1, CARS1, CARS2, CASC11, CASC2, CASC3, CASK,
CASKIN2, CASP2, CASP3, CASP6, CASP7, CASP8, CASP8AP2, CASP9, CAST, CASTOR1, CASTOR3P, CASZ1, CAT, CATSPER2P1, CATSPERD, CATSPERE, CATSPERG, CATSPERQ, CAV1, CAV2, CAV2-DT, CBARP, CBFA2T2, CBFA2T3, CBFB,
CBL, CBLB, CBLL1, CBLN1, CBLN3, CBR1, CBR3, CBR3-AS1, CBX1, CBX2, CBX3, CBX3P2, CBX4, CBX5, CBX6, CBX7, CBX8, CBY1, CC2D1A, CC2D1B, CCAR1, CCAR2, CCDC102A, CCDC106, CCDC107,
CCDC110, CCDC112, CCDC116, CCDC12, CCDC121, CCDC122, CCDC124, CCDC126, CCDC127, CCDC134, CCDC136, CCDC137, CCDC138, CCDC14, CCDC146, CCDC148, CCDC15, CCDC157, CCDC159, CCDC163, CCDC167, CCDC169, CCDC169-SOHLH2, CCDC171, CCDC174,
CCDC175, CCDC177, CCDC178, CCDC18, CCDC183, CCDC186, CCDC188, CCDC192, CCDC24, CCDC28A, CCDC28A-AS1, CCDC28B, CCDC3, CCDC30, CCDC32, CCDC33, CCDC38, CCDC40, CCDC42, CCDC47, CCDC50, CCDC51, CCDC57, CCDC59, CCDC6,
CCDC61, CCDC68, CCDC69, CCDC71, CCDC71L, CCDC74BP1, CCDC77, CCDC78, CCDC8, CCDC82, CCDC85A, CCDC85C, CCDC86, CCDC88A, CCDC88B, CCDC88C, CCDC88C-DT, CCDC9, CCDC90B, CCDC92, CCDC92B, CCDC97, CCDC9B, CCK, CCKBR,
CCL2, CCM2, CCM2L, CCN5, CCNA1, CCNA2, CCNB1, CCNC, CCND1, CCND2, CCND3, CCNDBP1, CCNE1, CCNE2, CCNF, CCNG1, CCNG2, CCNH, CCNI, CCNI2, CCNJL, CCNK, CCNL1, CCNL2, CCNO,
CCNO-DT, CCNQ, CCNT1, CCNT2, CCNY, CCNYL1, CCP110, CCSAP, CCSER1, CCSER2, CCT2, CCT3, CCT4, CCT6A, CCT6B, CCT6P1, CCT6P3, CCT7, CCT8, CCZ1B, CD101-AS1, CD151, CD164, CD164L2, CD19,
CD247, CD274, CD276, CD2AP, CD2BP2, CD300LG, CD320, CD37, CD40, CD44, CD46, CD46P1, CD52, CD55, CD58, CD59, CD63, CD63-AS1, CD68, CD70, CD72, CD81, CD81-AS1, CD82, CD8A,
CD9, CD99, CD99L2, CD99P1, CDA, CDADC1, CDAN1, CDC14A, CDC14B, CDC16, CDC20, CDC20-DT, CDC20B, CDC23, CDC25A, CDC25B, CDC25C, CDC27, CDC34, CDC37, CDC37L1, CDC37L1-DT, CDC40, CDC42, CDC42BPA,
CDC42BPB, CDC42BPG, CDC42EP1, CDC42EP2, CDC42EP3, CDC42EP4, CDC42EP5, CDC42SE1, CDC42SE2, CDC45, CDC50A, CDC6, CDC73, CDCA2, CDCA3, CDCA4, CDCA5, CDCA7, CDCA7L, CDH1, CDH10, CDH13-AS2, CDH15, CDH2, CDH22,
CDH23, CDH24, CDH3, CDH4, CDH7, CDHR1, CDHR2, CDHR3, CDIP1, CDIPT, CDIPTOSP, CDK1, CDK11A, CDK11B, CDK12, CDK13, CDK14, CDK16, CDK17, CDK18, CDK19, CDK2, CDK2AP2, CDK4, CDK5,
CDK5R1, CDK5R2, CDK5RAP1, CDK5RAP2, CDK5RAP3, CDK6, CDK6-AS1, CDK7, CDK8, CDK9, CDKAL1, CDKL1, CDKL2, CDKL3, CDKL5, CDKN1A, CDKN1B, CDKN1C, CDKN2A, CDKN2AIP, CDKN2B, CDKN2B-AS1, CDKN2C, CDKN2D, CDKN3,
CDNF, CDO1, CDON, CDPF1, CDR2, CDR2-DT, CDR2L, CDS1, CDS2, CDT1, CDV3, CDYL, CDYL-AS1, CDYL2, CEACAM21, CEACAM7, CEBPA, CEBPB, CEBPB-AS1, CEBPD, CEBPE, CEBPG, CEBPZ, CECR2, CELF1,
CELF2, CELF3, CELF4, CELF5, CELF6, CELSR1, CEMIP, CEMIP2, CEMP1, CENATAC, CEND1, CENPA, CENPB, CENPC, CENPF, CENPH, CENPI, CENPK, CENPM, CENPN, CENPO, CENPP, CENPQ, CENPS, CENPS-CORT,
CENPT, CENPU, CENPW, CENPX, CEP104, CEP112, CEP120, CEP126, CEP131, CEP135, CEP15, CEP152, CEP162, CEP164, CEP170, CEP170B, CEP19, CEP192, CEP20, CEP250, CEP290, CEP295, CEP350, CEP41, CEP43,
CEP44, CEP55, CEP57, CEP57L1, CEP68, CEP70, CEP72, CEP76, CEP78, CEP83, CEP83-DT, CEP85, CEP85L, CEP89, CEP95, CEPT1, CER1, CERCAM, CERK, CERKL, CEROX1, CERS1, CERS2, CERS4, CERS5,
CERS6, CERT1, CES2, CES4A, CETN2, CETN3, CETN3-AS1, CFAP119, CFAP144, CFAP161, CFAP20, CFAP206, CFAP210, CFAP221, CFAP263, CFAP276, CFAP298, CFAP298-TCP10L, CFAP299, CFAP410, CFAP418-AS1, CFAP43, CFAP52, CFAP53, CFAP57,
CFAP58, CFAP58-DT, CFAP65, CFAP68, CFAP69, CFAP73, CFAP74, CFAP90, CFAP91, CFAP96, CFAP97, CFAP99, CFB, CFD, CFL1, CFL2, CGB2, CGB7, CGGBP1, CGN, CGNL1, CGRRF1, CHAF1A, CHAF1B, CHAT,
CHCHD1, CHCHD10, CHCHD2, CHCHD3, CHCHD4, CHCHD7, CHCT1, CHD1, CHD1L, CHD2, CHD3, CHD4, CHD6, CHD7, CHD8, CHD9, CHD9NB, CHDH, CHEK1, CHEK2, CHERP, CHFR, CHGA, CHGB, CHID1,
CHKA, CHKB, CHKB-CPT1B, CHKB-DT, CHL1, CHLSN, CHML, CHMP1B, CHMP2A, CHMP3, CHMP4A, CHMP4B, CHMP4C, CHMP5, CHMP7, CHN1, CHN2, CHORDC1, CHP1, CHP2, CHPF, CHPT1, CHRAC1, CHRD, CHRM3,
CHRNA3, CHRNA4, CHRNA5, CHRNA7, CHRNB1, CHRNB4, CHRNE, CHROMR, CHST1, CHST11, CHST12, CHST13, CHST14, CHST15, CHST3, CHST6, CHST7, CHST8, CHSY1, CHSY3, CHTF18, CHTF8, CHTOP, CIAO2B, CIAO3,
CIAPIN1, CIART, CIB1, CIB2, CIC, CIDECP1, CILP2, CIMAP1C, CIMAP3, CIMIP6, CIP2A, CIPC, CIRBP, CIROZ, CIRSR, CISD1, CISD2, CISD3, CISH, CIT, CITED1, CITED2, CITED4, CIZ1, CKAP2,
CKAP2-DT, CKAP2L, CKAP4, CKAP5, CKB, CKLF, CKLF-CMTM1, CKMT2, CKMT2-AS1, CKS1B, CLASP2, CLASRP, CLBA1, CLCC1, CLCF1, CLCN2, CLCN3, CLCN6, CLCN7, CLCNKA, CLCNKB, CLDN1, CLDN16, CLDN19, CLDN23,
CLDN3, CLDN6, CLDN7, CLDND1, CLEC16A, CLEC4OP, CLHC1, CLIC1, CLIC3, CLIC4, CLIC5, CLINT1, CLIP1, CLK1, CLK2, CLK3, CLK4, CLMB, CLN3, CLN6, CLN8, CLN8-AS1, CLOCK, CLP1, CLPB,
CLPP, CLPSL2, CLPTM1, CLPX, CLSPN, CLSTN1, CLSTN3, CLTA, CLTB, CLTC, CLTCL1, CLU, CLUH, CLUHP3, CLUL1, CLVS2, CLYBL, CMAS, CMBL, CMC1, CMC2, CMC4, CMIP, CMPK1, CMTM3,
CMTM4, CMTM5, CMTM7, CMTM8, CMTR1, CMTR2, CNBD2, CNBP, CNDP2, CNEP1R1, CNGA1, CNGA4, CNIH2, CNIH3, CNIH3-AS2, CNIH4, CNKSR3, CNN1, CNN2, CNN3, CNNM2, CNNM3, CNNM4, CNOT1, CNOT10,
CNOT11, CNOT12, CNOT4, CNOT6, CNOT6L, CNOT7, CNOT8, CNOT9, CNP, CNPPD1, CNPY1, CNPY2, CNPY4, CNR1, CNTD1, CNTN1, CNTN2, CNTNAP2, CNTNAP5, CNTNAP5-DT, CNTRL, CNTROB, COA3, COA4, COA6,
COA8, COASY, COBL, COBLL1, COCH, COG1, COG2, COG3, COG4, COG8, COIL, COL11A2, COL12A1, COL13A1, COL14A1, COL18A1, COL1A1, COL20A1, COL21A1, COL23A1, COL25A1, COL25A1-DT, COL27A1, COL2A1, COL4A1,
COL4A2, COL4A3, COL4A4, COL4A5, COL4A6, COL5A1, COL5A3, COL6A1, COL6A2, COL6A4P1, COL8A1, COL9A2, COL9A3, COLCA1, COLGALT1, COMMD1, COMMD4, COMMD6, COMMD9, COMT, COMTD1, COP1, COPA, COPB2-DT, COPE,
COPG2, COPRS, COPS2, COPS3, COPS4, COPS5, COPS6, COPS7A, COPS7B, COPS9, COPZ1, COQ10A, COQ10B, COQ3, COQ4, COQ5, COQ7, COQ7-DT, COQ8A, COQ8B, COQ9, CORIN, CORO1A, CORO1B, CORO1C,
CORO2A, CORO2B, CORO6, CORO7, CORO7-PAM16, COSMOC, COTL1, COX10, COX10-DT, COX11, COX14, COX15, COX16, COX19, COX20, COX4I1, COX5A, COX5B, COX6A1, COX6B1, COX6B2, COX6C, COX7A2, COX7A2L, COX7C,
COX8A, COXFA4, COXFA4L2, CPAMD8, CPAP, CPB2-AS1, CPD, CPEB1, CPEB1-AS1, CPEB2, CPEB2-DT, CPEB3, CPEB4, CPLANE1, CPLANE2, CPLX1, CPLX2, CPLX3, CPM, CPNE1, CPNE2, CPNE3, CPNE5, CPNE8, CPOX,
CPPED1, CPQ, CPS1, CPSF1, CPSF3, CPSF4, CPSF6, CPT1C, CPT2, CPTP, CPZ, CR1L, CR2, CR559946.1, CRABP2, CRACDL, CRACR2A, CRACR2B, CRAMP1, CRAT, CRB3, CRBN, CRCP, CREB1, CREB3,
CREB3L2, CREB3L3, CREB3L4, CREB5, CREBBP, CREBL2, CREBRF, CREBZF, CREG1, CRELD1, CRELD2, CREM, CRHR1, CRHR2, CRIM1, CRIM1-DT, CRIP1, CRIP2, CRIP3, CRIPT, CRISPLD2, CRK, CRKL, CRLF1, CRMP1,
CROCC, CROCC2, CROCCP2, CROCCP3, CROT, CRTAP, CRTC1, CRTC2, CRTC3, CRY1, CRY2, CRYBG1, CRYBG2, CRYBG3, CRYM, CRYZ, CRYZL1, CS, CSAD, CSE1L, CSE1L-DT, CSK, CSKMT, CSNK1A1, CSNK1D,
CSNK1E, CSNK1G1, CSNK1G2, CSNK1G2-AS1, CSNK2A1, CSNK2A2, CSNK2B, CSPG4, CSPG5, CSPP1, CSRNP1, CSRNP2, CSRP2, CST2, CST3, CST4, CST5, CSTB, CSTF2, CSTF2T, CSTF3, CSTF3-DT, CSTPP1, CT62, CT66,
CT75, CTBP1-AS, CTBP2, CTBS, CTC1, CTCF, CTCFL, CTDNEP1, CTDP1, CTDSP1, CTDSP2, CTDSPL2, CTF1, CTH, CTIF, CTNNA1, CTNNA1-AS1, CTNNA2, CTNNAL1, CTNNB1, CTNNBIP1, CTNNBL1, CTNND2, CTNS, CTPS1,
CTPS2, CTR9, CTSA, CTSB, CTSD, CTSH, CTSV, CTSZ, CTTN, CTTNBP2, CTTNBP2NL, CTU1, CTU2, CTXN1, CUEDC1, CUEDC2, CUL1, CUL3, CUL4A, CUL4B, CUL7, CUL9, CUTA, CUTC, CUX1
